Organism: Homo sapiens
Source: Enrichr library GO Biological Process 2026
Set type: genes annotated to a Gene Ontology biological process
Resource: http://www.geneontology.org/

Genes (36):
- EDN1 (endothelin 1)
- RB1 (RB transcriptional corepressor 1)
- EPGN (epithelial mitogen)
- ANAPC5 (anaphase promoting complex subunit 5)
- IGF1 (insulin like growth factor 1)
- NSMCE2 (NSE2 SUMO ligase component of SMC5/6 complex)
- LRP5 (LDL receptor related protein 5)
- PDGFRB (platelet derived growth factor receptor beta)
- CD28 (CD28 molecule)
- DLGAP5 (DLG associated protein 5)
- ESPL1 (extra spindle pole bodies like 1, separase)
- INS (insulin)
- AURKA (aurora kinase A)
- TGFA (transforming growth factor alpha)
- DMRT1 (doublesex and mab-3 related transcription factor 1)
- ANAPC11 (anaphase promoting complex subunit 11)
- PLK1 (polo like kinase 1)
- CUL3 (cullin 3)
- CDC20 (cell division cycle 20)
- INSR (insulin receptor)
- PDGFB (platelet derived growth factor subunit B)
- EGF (epidermal growth factor)
- UBE2C (ubiquitin conjugating enzyme E2 C)
- IL1A (interleukin 1 alpha)
- CDC16 (cell division cycle 16)
- NUP62 (nucleoporin 62)
- DRD3 (dopamine receptor D3)
- EDN3 (endothelin 3)
- BTC (betacellulin)
- PHIP (PHIP subunit of CUL4-Ring ligase complex)
- EREG (epiregulin)
- ANAPC7 (anaphase promoting complex subunit 7)
- IGF2 (insulin like growth factor 2)
- CDC23 (cell division cycle 23)
- NUSAP1 (nucleolar and spindle associated protein 1)
- IL1B (interleukin 1 beta)

Gene set: Positive Regulation of Mitotic Nuclear Division (GO:0045840)
